GO term: lipoprotein metabolic process
Species: Xenopus laevis
Database: Gene Ontology annotations
Description: The chemical reactions and pathways involving any conjugated, water-soluble protein in which the covalently attached nonprotein group consists of a lipid or lipids.
Identifier: GO:0042157
Synonyms: lipoprotein metabolism
Parent terms: is a protein metabolic process
Child terms with annotated genes: lipoprotein biosynthetic process (2)
Aspect: biological process
Evidence codes: IEA electronic annotation

Genes annotated directly: acts upstream of or within, IEA (10):
apoa1.L, apoa1.S, apoa4.L, apoa4.S, apoa5.L, apoa5.S, apoc1.L, apoe.S, apold1.L, apold1.S

Further genes annotated to more specific terms (2):
selenok.S, zdhhc15.L
